Organism: Homo sapiens
Source: Enrichr library Rare Diseases AutoRIF ARCHS4 Predictions
Set type: genes associated with a disease
Resource: https://amp.pharm.mssm.edu/geneshot/

Genes (200):
ACAA2, HAO2, RBP4, CYP2C18, BHMT, STEAP3, CYP2C19, SLCO1B1, L1TD1, NAT2, C1S, SAA4, C8A, RETSAT, SEPHS2, SLC22A1, C3P1, F13B, HAO1, SLC22A7, GLYCTK, ORM2, RARRES2, LIPE, C4B,
PPP2R1B, ADI1, HGFAC, C4BPA, APCS, CFH, AADAC, HNRNPA3P6, CPB2, PAH, KLKB1, RP11-400G3.5, SLC25A47, ADH4, LPA, ACSM2A, UGT2B7, APOF, HPD, ABCG8, CFB, CYP2B6, ASS1, TIMP4, ACSM5,
ABCB4, MGST1, SAA2, SLC25A18, HIBADH, GPT, DPYS, PC, KNG1, CYP2D6, CYP2E1, FGB, SUCLG2, ADH1C, SEC16B, ECM2, INHBC, CIDEC, CYP4A22, NR1I2, AOX1, CXCL12, CFHR2, ORM1, ACOX2,
SLCO1B3, GPD1, C9, EPHX1, FGA, CYP2C8, SLC39A14, ITIH4, ANG, BAAT, MAT1A, LPL, SERBP1, VTN, BHMT2, HSD17B4, SAA1, AKR1C4, HSD17B6, PLGLB2, SDS, ARG1, HNRNPA2B1, ACO1, CFHR4,
SAA2-SAA4, F9, MTARC2, TSKU, TMEM37, SLC28A1, ALDH3A2, DMGDH, HSPA9, SERPINC1, F12, CYP4A11, AGPAT2, CFHR1, UROC1, RP11-35N6.6, UGP2, GLYAT, ALDH4A1, PTGR1, APOA5, FCN2, GPAM, TRARG1, HNRNPM,
SERPING1, APOC3, FMO3, ADH6, ITIH1, OTC, CYP2C9, CYB5A, PCK1, SHMT1, MAOB, SEPHS1, AQP7, CYP4F2, PLIN1, RP4-608O15.3, G3BP1, MBL2, FGL1, LDHD, NASP, FGG, C6, HRG, SLC2A2,
ADH1B, CEBPA, CYP8B1, NPM1, ABCB11, ECHS1, PGLYRP2, ALDH2, ACOT12, F11, ABHD12B, ADH1A, GYS2, UGT1A3, OIT3, HPR, TMPRSS6, APOC1, AGXT2, CFHR5, FCN3, CFHR3, NR1H4, TAT, CYP2A6,
EHHADH, CHRDL1, ALB, CES1, PLG, RP5-966M1.6, GNMT, TDO2, ACSM2B, FTCD, ALDH1L1, GLYATL1, ANGPTL3, PON1, HPX, SERPINA4, TMT1A, UGT2B4, C8B, AFM, AGXT, MTND4P20, UGT1A4, SLC27A2, GATM

Set: Maxillary double lip
